Phenotype: abnormal colon morphology
Species: Mus musculus
Database: Mouse Genome Informatics, Mammalian Phenotype annotations of single-gene genotypes
Description: any structural anomaly of the portion of the large intestine between the cecum and the rectum
Identifier: MP:0000495
Parent terms: is a abnormal large intestine morphology
Child terms with annotated genes: colonic necrosis (5); megacolon (21); colon polyps (9); absent colon (2); increased colon tumor incidence (10); abnormal colon goblet cell morphology (23); increased colon length (2); decreased colon length (25); colon atresia (1)

Genes whose perturbation gives this phenotype (82):
- Actg2 (actin, gamma 2, smooth muscle, enteric): Actg2<em1Yiwan>/Actg2<+> PMID:36264152
- Ahr (aryl-hydrocarbon receptor): Ahr<tm1Gonz>/Ahr<tm1Gonz> PMID:9396142
- Anxa1 (annexin A1): Anxa1<tm1Rjf>/Anxa1<tm1Rjf> PMID:18802107
- Atp5if1 (ATP synthase inhibitory factor subunit 1): Atp5if1<em1Jpy>/Atp5if1<em1Jpy> PMID:34221868
- Bcam (basal cell adhesion molecule): Bcam<tm1Ics>/Bcam<tm1Ics> PMID:18032551
- Bdnf (brain derived neurotrophic factor): Bdnf<tm1Tbn>/Bdnf<tm1Tbn> PMID:10514401
- Cbx2 (chromobox 2): Cbx2<tm1Ykf>/Cbx2<tm1Ykf> PMID:9641679
- Ccl28 (C-C motif chemokine ligand 28): Ccl28<tm1Takna>/Ccl28<tm1Takna> PMID:29237777
- Cdx2 (caudal type homeobox 2): Cdx2<tm1Mmt>/Cdx2<+> PMID:10383162; Cdx2<tm1Mmt>/Cdx2<+> PMID:14625550
- Ceacam1 (CEA cell adhesion molecule 1): Ceacam1<tm2Bcn>/Ceacam1<tm2Bcn> PMID:16619040
- Cftr (CF transmembrane conductance regulator): Cftr<tm1Cam>/Cftr<tm1Cam> PMID:7685652; Cftr<tm1Unc>/Cftr<tm1Unc> PMID:1380723; Cftr<tm1Hgu>/Cftr<tm1Hgu> PMID:1382232; 1 more
- Cyld (CYLD lysine 63 deubiquitinase): Cyld<tm1Lex>/Cyld<tm1Lex> PMID:17053834
- Dact1 (dishevelled-binding antagonist of beta-catenin 1): Dact1<tm1.1Bnrc>/Dact1<tm1.1Bnrc> PMID:19701191
- Edn3 (endothelin 3): Edn3<tm1Ywa>/Edn3<tm1Ywa> PMID:8001160
- Ednrb (endothelin receptor type B): Ednrb<tm1Ywa>/Ednrb<tm1Ywa> PMID:24945437
- Egfr (epidermal growth factor receptor): Egfr<tm1Mag>/Egfr<tm1Mag> PMID:7618084
- Epcam (epithelial cell adhesion molecule): Epcam<Gt(RST412)Byg>/Epcam<Gt(RST412)Byg> PMID:23209569
- Fam227b (family with sequence similarity 227, member B): Fam227b<em1(IMPC)Ccpcz>/Fam227b<em1(IMPC)Ccpcz>
- Fam3d (FAM3 metabolism regulating signaling molecule D): Fam3d<em1Wko>/Fam3d<em1Wko> PMID:33219235
- Fem1a (fem 1 homolog a): Fem1a<tm1Seno>/Fem1a<tm1Seno> PMID:26439841
- Fermt1 (fermitin family member 1): Fermt1<tm1Ref>/Fermt1<tm1Ref> PMID:19057668
- Ffar2 (free fatty acid receptor 2): Ffar2<tm2Lex>/Ffar2<tm2Lex> PMID:19917676
- Fgf10 (fibroblast growth factor 10): Fgf10<tm1Ska>/Fgf10<tm1Ska> PMID:16956603; Fgf10<tm1Ska>/Fgf10<Tg(Myl3-lacZ)24Buck> PMID:16956603
- Fpr2 (formyl peptide receptor 2): Fpr2<tm1.2Jimw>/Fpr2<tm1.2Jimw> PMID:23454745
- Fpr3 (formyl peptide receptor 3): Fpr3<tm1b(EUCOMM)Hmgu>/Fpr3<tm1b(EUCOMM)Hmgu>
- Gast (gastrin): Gast<tm1Psi>/Gast<tm1Psi> PMID:12145805; Gast<tm1Tcw>/Gast<tm1Tcw> PMID:9287997
- Gfus (GDP-L-fucose synthase): Gfus<tm1Jbl>/Gfus<tm1Jbl> PMID:12186857
- Gli3 (GLI-Kruppel family member GLI3): Gli3<tm1Urt>/Gli3<tm1Urt> PMID:11978771
- Gnai2 (G protein subunit alpha i2): Gnai2<tm1Lbi>/Gnai2<tm1Lbi> PMID:7663509
- Hr (Hr, lysine demethylase and nuclear receptor corepressor): Hr<rh>/Hr<rh> PMID:10536052
- Il10 (interleukin 10): Il10<tm1Cgn>/Il10<tm1Cgn> PMID:16476050
- Il22 (interleukin 22): Il22<tm1.1Lex>/Il22<tm1.1Lex> PMID:18264109
- Il25 (interleukin 25): Il25<tm1.1Cdon>/Il25<tm1.1Cdon> PMID:25888259
- Il2ra (interleukin 2 receptor, alpha chain): Il2ra<tm1b(EUCOMM)Wtsi>/Il2ra<tm1b(EUCOMM)Wtsi>
- Kcnn4 (potassium intermediate/small conductance calcium-activated channel, subfamily N, member 4): Kcnn4<em1(IMPC)Ccpcz>/Kcnn4<em1(IMPC)Ccpcz>
- Kif16b (kinesin family member 16B): Kif16b<em1(IMPC)Ccpcz>/Kif16b<em1(IMPC)Ccpcz>
- Kif26a (kinesin family member 26A): Kif26a<tm1.1Noh>/Kif26a<tm1.1Noh> PMID:19914172
- Krt8 (keratin 8): Krt8<tm1Rgo>/Krt8<tm1Rgo> PMID:15007064
- Lmna (lamin A): Lmna<tm11Lgf>/Lmna<+> PMID:25652409
- Ltb (lymphotoxin B): Ltb<tm1Kpf>/Ltb<tm1Kpf> PMID:20226692
- Ltbp4 (latent transforming growth factor beta binding protein 4): Ltbp4<Gt(U3Cre)1Vmel>/Ltbp4<Gt(U3Cre)1Vmel> PMID:12208849
- Lypd8 (LY6/PLAUR domain containing 8): Lypd8<tm2Ktak>/Lypd8<tm2Ktak> PMID:27027293
- Map3k8 (mitogen-activated protein kinase kinase kinase 8): Map3k8<tm1.2Gkl>/Map3k8<tm1.2Gkl> PMID:23064365
- Mirc32: Mirc32<tm1.2Jtm>/Mirc32<tm1.2Jtm> PMID:24855947
- Muc2 (mucin 2): Muc2<wnn>/Muc2<wnn> PMID:18318598; Muc2<eey>/Muc2<eey> PMID:18318598
- Ndst4 (N-deacetylase/N-sulfotransferase (heparin glucosaminyl) 4): Ndst4<tm1.1Ntuy>/Ndst4<tm1.1Ntuy> PMID:27793051
- Nfil3 (nuclear factor, interleukin 3, regulated): Nfil3<tm1Pbro>/Nfil3<tm1Pbro> PMID:24442434
- Nfkb1 (nuclear factor of kappa light polypeptide gene enhancer in B cells 1, p105): Nfkb1<tm1Bal>/Nfkb1<tm1Bal> PMID:11160181
- Nr5a2 (nuclear receptor subfamily 5, group A, member 2): Nr5a2<tm1Auw>/Nr5a2<+> PMID:17670946
- Plg (plasminogen): Plg<tm1Jld>/Plg<tm1Jld> PMID:7705657
- Ppia (peptidylprolyl isomerase A): Ppia<em1(IMPC)Mbp>/Ppia<em1(IMPC)Mbp>
- Prkdc (protein kinase, DNA activated, catalytic polypeptide): Prkdc<tm1Gcl>/Prkdc<tm1Gcl> PMID:9990036
- Psmb11 (proteasome (prosome, macropain) subunit, beta type, 11): Psmb11<em1(IMPC)Ccpcz>/Psmb11<em1(IMPC)Ccpcz>
- Ptgs2 (prostaglandin-endoperoxide synthase 2): Ptgs2<tm1Unc>/Ptgs2<tm1Unc> PMID:10683376
- Raph1 (Ras association (RalGDS/AF-6) and pleckstrin homology domains 1): Raph1<tm1.2Fbg>/Raph1<tm1.2Fbg> PMID:27045955
- Rela (Rela proto-oncogene, NFKB subunit): Rela<tm2.1Gho>/Rela<tm2.1Gho> PMID:20713516
- Ret (ret proto-oncogene): Ret<tm1Mat>/Ret<tm1Mat> PMID:15340065; Ret<tm3.1(RET)Jmi>/Ret<+> PMID:15469971; Ret<tm3Cos>/Ret<tm3Cos> PMID:17050626
- Retnlb (resistin like beta): Retnlb<tm1Lex>/Retnlb<tm1Lex> PMID:27397737
- Ripk1 (receptor (TNFRSF)-interacting serine-threonine kinase 1): Ripk1<tm1.1Vmd>/Ripk1<tm1.1Vmd> PMID:24557836
- Rorc (RAR-related orphan receptor gamma): Rorc<tm1Litt>/Rorc<tm1Litt> PMID:20226692
- Runx3 (runt related transcription factor 3): Runx3<tm1Yg>/Runx3<tm1Yg> PMID:15514019
- Sestd1 (SEC14 and spectrin domains 1): Sestd1<tm1.1Bnrc>/Sestd1<tm1.1Bnrc> PMID:23696638
- Shh (sonic hedgehog signaling molecule): Shh<tm1Amc>/Shh<tm1Amc> PMID:10821773
- Slc12a2 (solute carrier family 12, member 2): Slc12a2<tm1Ges>/Slc12a2<tm1Ges> PMID:10480906
- Slc12a5 (solute carrier family 12, member 5): Slc12a5<em1(IMPC)Mbp>/Slc12a5<+>
- Slc17a8 (solute carrier family 17 (sodium-dependent inorganic phosphate cotransporter), member 8): Slc17a8<em1(IMPC)Mbp>/Slc17a8<em1(IMPC)Mbp>
- Slc19a1 (solute carrier family 19 (folate transporter), member 1): Slc19a1<tm1Rsc>/Slc19a1<+> PMID:15705887
- Slc26a3 (solute carrier family 26, member 3): Slc26a3<tm1Sole>/Slc26a3<tm1Sole> PMID:17001077
- Slc29a3 (solute carrier family 29 (nucleoside transporters), member 3): Slc29a3<em1(IMPC)Mbp>/Slc29a3<em1(IMPC)Mbp>
- St6galnac1 (ST6 (alpha-N-acetyl-neuraminyl-2,3-beta-galactosyl-1,3)-N-acetylgalactosaminide alpha-2,6-sialyltransferase 1): St6galnac1<em1Len>/St6galnac1<em1Len> PMID:35303419
- Tcf7l2 (transcription factor 7 like 2, T cell specific, HMG box): Tcf7l2<tm1.1(EGFP/cre)Mrc>/Tcf7l2<tm1.1(EGFP/cre)Mrc> PMID:21383188; Tcf7l2<tm2.2Mrc>/Tcf7l2<tm2.2Mrc> PMID:21383188
- Tcra (T cell receptor alpha chain): Tcra<tm1Mjo>/Tcra<tm1Mjo> PMID:9006326
- Tfr2 (transferrin receptor 2): Tfr2<em1(IMPC)Rbrc>/Tfr2<em1(IMPC)Rbrc>
- Tlx2 (T cell leukemia, homeobox 2): Tlx2<tm1Htno>/Tlx2<tm1Htno> PMID:9259577
- Tmem248 (transmembrane protein 248): Tmem248<tm1.1(KOMP)Vlcg>/Tmem248<tm1.1(KOMP)Vlcg>
- Tnfaip8 (tumor necrosis factor, alpha-induced protein 8): Tnfaip8<Gt(IST13629C1)Tigm>/Tnfaip8<Gt(IST13629C1)Tigm> PMID:25948814
- Trim31 (tripartite motif-containing 31): Trim31<em1Cya>/Trim31<em1Cya> PMID:27929086
- Ttll3 (tubulin tyrosine ligase-like family, member 3): Ttll3<tm1a(EUCOMM)Wtsi>/Ttll3<tm1a(EUCOMM)Wtsi> PMID:25180231
- Ush1c (USH1 protein network component harmonin): Ush1c<tm1Xzl>/Ush1c<tm1Xzl> PMID:24725409
- Vdr (vitamin D (1,25-dihydroxyvitamin D3) receptor): Vdr<tm1Ska>/Vdr<tm1Ska> PMID:11532865
- Wnt5a (WNT family member 5A): Wnt5a<tm1Amc>/Wnt5a<tm1Amc> PMID:19577771
- Yipf6 (Yip1 domain family, member 6): Yipf6<M1Btlr>/Y PMID:22802641; Yipf6<M1Btlr>/Yipf6<M1Btlr> PMID:22802641

Further genes annotated to more specific terms (61):
Mlxipl pbdl Ace2 Lep Enpp3 Il19 Tlr2 Sgo1 B3gnt6 Adamdec1 Apc Slc9a8 Gdnf Lpo Zranb1 Slc44a4 Rnf20 Misp Gimap5 Aebp2 Smad4 Rasa1 Lncucc1 Cplane1 Trp53inp1
Stx2 Pten Gatm Tgfb1 Trp53 Sls Sall4 Mcm2 Klf4 Bap1 Ihh Slc9a3 Btbd8 Ptprt Tmem258 Fndc4 Adamts18 Il2 Mir139 Igf2bp1 Srpk3 E2f4 Bub1b Araf Stk11
Arhgap17 Nlrp6 Tmem132a Tvp23b Gpr35 Msh2 Sox10 Anp32b Tlr5 Gpa33 Nup35
